Organism: Gallus gallus
Source: Gene Ontology annotations
Aspect: biological process
Evidence codes: IEA electronic annotation; ISS sequence or structural similarity

Genes annotated directly (1):
- LOC423176 (astacin like metalloendopeptidase 1): involved in, ISS PMID:22206759

Genes annotated directly: involved in, IEA (5):
- A0A8V1ADX9
- ACRBP (acrosin binding protein)
- NELL2 (neural EGFL like 2)
- OVCH2 (ovochymase 2)
- TDRD9 (tudor domain containing 9)

Further genes annotated to more specific terms (42):
- ZP3 (zona pellucida sperm-binding protein 3)
- A0A8V0ZSA4
- RIMS1 (regulating synaptic membrane exocytosis 1)
- TRPC6 (transient receptor potential cation channel subfamily C member 6)
- ADAM32L1 (ADAM metallopeptidase domain 32-like 1)
- TRPC7 (transient receptor potential cation channel subfamily C member 7)
- LOC425470 (zona pellucida-binding protein 2-like)
- ADAM32 (ADAM metallopeptidase domain 32)
- PLCZ1 (phospholipase C zeta 1)
- DDO (D-aspartate oxidase)
- ADAM32L2 (ADAM metallopeptidase domain 32-like 2)
- A0A8V0ZJ05
- ZP3L2 (zona pellucida sperm-binding protein 3-like)
- SPAM1 (sperm adhesion molecule 1)
- HYAL3 (hyaluronoglucosaminidase 3)
- PLCB1 (phospholipase C beta 1)
- LOC107054772 (sperm acrosome membrane-associated protein 6-like)
- ZPBP2 (zona pellucida binding protein 2)
- A0A8V0ZYU1
- MYH9 (myosin, heavy chain 9, non-muscle)
- ACRL (acrosin-like)
- ZP1 (zona pellucida glycoprotein 1)
- CECR2 (CECR2, histone acetyl-lysine reader)
- HEXB (hexosaminidase subunit beta)
- ABHD2 (abhydrolase domain containing 2)
- NPM2 (nucleophosmin/nucleoplasmin 2)
- ITPR1 (inositol 1,4,5-trisphosphate receptor type 1)
- IFTAP (intraflagellar transport associated protein)
- ZPBP1 (zona pellucida binding protein 1)
- SYT8 (synaptotagmin 8)
- ADCY3 (adenylate cyclase 3)
- TRIM36 (tripartite motif containing 36)
- TMEM81 (transmembrane protein 81)
- TRPC3 (transient receptor potential cation channel subfamily C member 3)
- WEE2 (WEE2 oocyte meiosis inhibiting kinase)
- ZP2 (zona pellucida glycoprotein 2)
- CD9 (CD9 molecule)
- NPR2 (natriuretic peptide receptor 2)
- RAB3A (RAB3A, member RAS oncogene family)
- SYT6 (synaptotagmin 6)
- FETUB (fetuin B)
- VDAC2 (voltage dependent anion channel 2)

GO term: fertilization
The union of gametes of opposite sexes during the process of sexual reproduction to form a zygote. It involves the fusion of the gametic nuclei (karyogamy) and cytoplasm (plasmogamy).
Identifier: GO:0009566
Synonyms: syngamy
Parent terms: is a reproductive process; part of sexual reproduction
Child terms with annotated genes: single fertilization (43)
